Lymphoid cell adhesion molecule expression (LCDME)
Therapeutic Target Database, successful target



Drugs by highest clinical status
Approved: Anapsos (modulator)
